GO term: phosphoric diester hydrolase activity
Species: Candidozyma auris
Database: Gene Ontology annotations
Description: Catalysis of the hydrolysis of a phosphodiester to give a phosphomonoester and a free hydroxyl group.
Identifier: GO:0008081
Parent terms: is a phosphoric ester hydrolase activity
Child terms with annotated genes: cyclic-nucleotide phosphodiesterase activity (6); phosphodiesterase I activity (1); C-type glycerophospholipase activity (1); D-type glycerophospholipase activity (1); glycerophosphodiester phosphodiesterase activity (2)
Aspect: molecular function
Evidence codes: IEA electronic annotation

Genes annotated directly: enables, IEA (16):
CJI97_004461, B9J08_004962, CJI97_004711, B9J08_000691, B9J08_004868, B9J08_005052, B9J08_001064, B9J08_003873, CJI97_005046, CJI97_001542, B9J08_004398, CJI97_000692, CJI97_003945, CJI97_000345, CJI97_005136, B9J08_003753

Further genes annotated to more specific terms (8):
- B9J08_001355
- B9J08_003171
- B9J08_005135
- CJI97_002094
- CJI97_003340
- CJI97_005219
- PDE1 (3',5'-cyclic-nucleotide phosphodiesterase PDE1)
- PDE2 (3',5'-cyclic-nucleotide phosphodiesterase PDE2)
